microRNA set: GO0010870 positive regulation of receptor biosynthetic process
Species: Homo sapiens
Database: miEAA, miRWalk GO mature

microRNAs (38):
hsa-miR-124-3p, hsa-miR-374b-5p, hsa-miR-613, hsa-miR-1-3p, hsa-miR-199a-5p, hsa-let-7b-5p, hsa-miR-615-3p, hsa-miR-196a-5p, hsa-miR-106b-3p, hsa-miR-449b-5p, hsa-miR-335-5p, hsa-miR-19b-3p, hsa-miR-181a-5p, hsa-miR-155-5p, hsa-miR-138-5p, hsa-miR-424-5p, hsa-miR-433-3p, hsa-miR-130b-3p, hsa-miR-19a-3p, hsa-miR-149-5p, hsa-miR-20a-5p, hsa-miR-183-5p, hsa-miR-34a-5p, hsa-miR-130a-3p, hsa-miR-449a,
hsa-miR-92a-3p, hsa-miR-20b-5p, hsa-miR-145-5p, hsa-miR-484, hsa-miR-199b-5p, hsa-miR-33a-5p, hsa-miR-340-5p, hsa-miR-18a-5p, hsa-miR-671-5p, hsa-miR-107, hsa-miR-30a-5p, hsa-miR-24-3p, hsa-miR-519c-3p
